Pruritus, Hereditary Localized
Rattus norvegicus, Rat Genome Database disease ontology annotations

Identifier: DOID:9008417
Parent terms: is a Pruritus
Evidence codes: ISO sequence orthology

Genes annotated directly (1):
- Scnn1b (sodium channel epithelial 1 subunit beta): ISO from ClinVar PMID:24033266
